Organism: Mus musculus
Source: MSigDB 2026.2.Mm, GO biological process

Members (31):
- Adm (adrenomedullin)
- Apela (apelin receptor early endogenous ligand)
- Apln (apelin)
- Aplnr (apelin receptor)
- App (amyloid beta precursor protein)
- Arr3 (arrestin 3, retinal)
- Arrb1 (arrestin, beta 1)
- Arrb2 (arrestin, beta 2)
- Calca (calcitonin/calcitonin-related polypeptide, alpha)
- Camk2b (calcium/calmodulin-dependent protein kinase II, beta)
- Dnm1 (dynamin 1)
- Dnm2 (dynamin 2)
- Drd2 (dopamine receptor D2)
- Drd3 (dopamine receptor D3)
- Entrep1 (endosomal transmembrane epsin interactor 1)
- Ghrl (ghrelin)
- Ghsr (growth hormone secretagogue receptor)
- Gipr (gastric inhibitory polypeptide receptor)
- Grk1 (G protein-coupled receptor kinase 1)
- Grk2 (G protein-coupled receptor kinase 2)
- Grk3 (G protein-coupled receptor kinase 3)
- Grk4 (G protein-coupled receptor kinase 4)
- Grk5 (G protein-coupled receptor kinase 5)
- Grk6 (G protein-coupled receptor kinase 6)
- Grm5 (glutamate receptor, metabotropic 5)
- Ly6g6e (lymphocyte antigen 6 family member G6E)
- Necab2 (N-terminal EF-hand calcium binding protein 2)
- Pld2 (phospholipase D2)
- Ptger3 (prostaglandin E receptor 3 (subtype EP3))
- Sag (S-antigen, retina and pineal gland (arrestin))
- Ubqln2 (ubiquilin 2)

Gene set: GOBP_NEGATIVE_ADAPTATION_OF_SIGNALING_PATHWAY
negative adaptation of signaling pathway
Exact source: GO:0022401
